Set: EPB41L2
Species: Homo sapiens
Database: Harmonizome dataset Pathway Commons Protein-Protein Interactions
Description: erythrocyte membrane protein band 4.1-like 2.  (NCBI Entrez Gene Database, 2037)
Link: http://www.ncbi.nlm.nih.gov/gene/2037
Set type: interacting protein
Association: protein-protein associations from low-throughput or high-throughput protein-protein interaction data
Measurement: association by data aggregation

Genes (1411):
A1CF, ABI1, ABO, ABR, ACACA, ACADVL, ACAP2, ACBD5, ACIN1, ACLY, ACOT11, ACP1, ACSF2, ACSL3, ACSL4, ACSL5, ACSS2, ACTA1, ACTA2, ACTB, ACTG1, ACTN1, ACTN4, ACTR1A, ADAM10,
ADAP1, ADD1, ADD3, ADORA1, ADRM1, AGK, AGPS, AGR2, AHNAK, AIDA, AIMP1, AIMP2, AIP, AKR7A2, AKT1, AKT1S1, ALDH1B1, ALYREF, AMOT, AMOTL1, ANAPC7, ANKFY1, ANKRD11, ANP32B, ANPEP,
ANXA1, ANXA11, ANXA2, ANXA3, ANXA4, ANXA5, ANXA6, ANXA7, ANXA9, AP1B1, AP1G1, AP1M2, AP1S1, AP2A1, AP2A2, AP2B1, AP2M1, AP3B1, AP3D1, AP3M1, AP3S1, APEX1, API5, APOL2, APP,
APPL2, ARAF, ARAP1, ARAP3, ARCN1, ARF1, ARF3, ARF4, ARF5, ARF6, ARFGEF1, ARFGEF2, ARFRP1, ARHGAP1, ARHGAP17, ARHGAP18, ARHGAP35, ARHGAP8, ARHGDIB, ARHGEF1, ARHGEF10L, ARHGEF2, ARHGEF26, ARHGEF7, ARL1,
ARL15, ARL2, ARL5A, ARL6IP1, ARL8A, ARL8B, ARPC3, ARRB1, ASAH1, ASF1A, ASPH, ASPSCR1, ATAD3A, ATG3, ATG5, ATG7, ATIC, ATM, ATP1A1, ATP5F1A, ATP6V0C, ATP6V0D1, ATP6V1A, ATP6V1B2, ATP6V1C1,
ATP6V1C2, ATP6V1D, ATP6V1E1, ATP6V1G1, ATP6V1H, ATR, ATXN1L, AUH, AXIN1, B3GAT3, BABAM2, BAG6, BAIAP2, BASP1, BAZ1A, BAZ1B, BCAP29, BCAP31, BCCIP, BCLAF1, BET1, BIN1, BLOC1S1, BLOC1S2, BLOC1S4,
BLOC1S5, BLOC1S6, BNIP1, BPNT1, BTRC, BUD23, BYSL, BZW1, BZW2, C11ORF48, C11orf58, C19orf53, C1orf35, CAB39, CACYBP, CADM1, CADPS2, CALD1, CALM1, CALR, CAND1, CANX, CAPG, CAPRIN1, CAPZA1,
CAPZA2, CAPZB, CASK, CASP10, CASP3, CBS, CCDC22, CCDC50, CCDC59, CCDC86, CCND1, CD44, CD46, CD81, CD9, CDC23, CDC42, CDC42BPB, CDC42BPG, CDC42SE2, CDC5L, CDH1, CDIPT, CDK1, CDK11A,
CDK4, CDK5, CENPV, CES2, CFL1, CHCHD1, CHD3, CHD4, CHEK1, CHMP1A, CHMP1B, CHMP2A, CHMP4B, CHMP5, CHMP6, CHP1, CIB1, CIRBP, CISD2, CKAP5, CLASP2, CLCN7, CLDN3, CLIC1, CLINT1,
CLN5, CLNS1A, CLPB, CLTA, CLTC, CLTCL1, CNBP, CNN2, CNOT9, CNPY3, COASY, COBLL1, COG1, COG3, COG4, COG5, COG6, COMMD3, COMMD5, COPA, COPB1, COPB2, COPE, COPG1, COPG2,
COPS2, COPS3, COPS4, COPS5, COPS6, COPS7A, COPS7B, COPS8, COPZ1, CPLX1, CPNE1, CPNE3, CPSF1, CPSF2, CPSF6, CPSF7, CPT1A, CSDE1, CSE1L, CSK, CSNK1A1, CSNK1D, CSNK2A1, CSNK2A2, CSNK2B,
CST4, CTCF, CTNNB1, CTNND1, CTSA, CUL2, CUL3, CUL4A, CUX1, CWC22, CWC27, CYFIP1, CYTH1, CYTH2, CYTH3, DARS1, DAZAP1, DBR1, DCAF1, DCAF8, DCTN2, DCTN3, DDB1, DDX1, DDX17,
DDX18, DDX21, DDX3X, DDX3Y, DDX42, DDX5, DDX54, DDX6, DECR1, DGKK, DGKQ, DHX15, DHX9, DIAPH1, DIDO1, DIS3, DKC1, DLG1, DNAAF5, DNAJC9, DNM1L, DNM2, DNMBP, DOCK1, DOCK5,
DOCK6, DOCK7, DOP1B, DPY30, DRD1, DRD3, DRG1, DST, DSTN, DTNBP1, DTYMK, DUS3L, DUSP23, DUSP3, DYNC1H1, DYNC1I2, DYNC1LI1, DYNC1LI2, DYNLL1, DYNLL2, DYNLRB1, ECPAS, ECSIT, EFHD2, EFTUD2,
EGFR, EHD1, EHD4, EHHADH, EIF2B1, EIF2B2, EIF2B3, EIF2B4, EIF2B5, EIF2D, EIF2S1, EIF2S2, EIF2S3, EIF3A, EIF3F, EIF4B, EIF4G1, EIF4H, ELAVL1, ELMO1, ELMO3, EMG1, EML4, ENO1, ENY2,
EPB41, EPB41L1, EPB41L3, EPB41L5, EPCAM, EPHA2, EPHB2, EPRS1, EPS8, EPS8L2, EPS8L3, ERAP1, ERBB3, ERBIN, ERGIC1, ERGIC2, ERGIC3, ERI1, ERLIN1, ERLIN2, ESYT1, ETHE1, EWSR1, EXOC1, EXOC2,
EXOC3, EXOC4, EXOC5, EXOC6, EXOC7, EXOC8, EXOSC1, EXOSC10, EXOSC2, EXOSC4, EXOSC5, EXOSC6, EXOSC7, EXOSC9, EXPH5, EZR, FANCD2, FANCI, FAR2, FARP1, FASN, FASTKD2, FBL, FBXW11, FCSK,
FDFT1, FEN1, FERMT1, FGD3, FGD4, FIG4, FKBP2, FLII, FLNA, FLNB, FLNC, FLOT1, FN1, FNBP1L, FNTA, FNTB, FRMPD3, FUBP1, FUS, FXR1, G3BP1, G3BP2, G6PD, GAA, GADD45GIP1,
GALC, GAPDH, GAPVD1, GAR1, GBA1, GBE1, GBF1, GCN1, GDI1, GDI2, GEMIN5, GET3, GET4, GID8, GIGYF2, GLMN, GLYR1, GM2A, GNA11, GNAI1, GNAI2, GNAI3, GNAQ, GNAS, GNB1,
GNE, GNPAT, GOLGA7, GOLIM4, GOLPH3, GOLPH3L, GOLT1B, GOPC, GOSR1, GOSR2, GPA33, GPATCH8, GPN1, GPRC5A, GRB2, GRIA1, GRIPAP1, GRTP1, GSK3B, GTF2B, GTF2E2, GTF2I, GTPBP1, GUCY1A2, GUCY1B1,
GUF1, H1-0, H1-2, H1-4, H1-5, H3-3A, H4C6, HADHA, HADHB, HAUS1, HAUS3, HAX1, HCFC1, HDLBP, HEXIM1, HEXIM2, HGS, HIP1, HIP1R, HKDC1, HLA-A, HLA-B, HLA-C, HLA-H, HMGB1,
HMGB2, HMGB3, HNRNPA0, HNRNPA1, HNRNPA2B1, HNRNPA3, HNRNPAB, HNRNPD, HNRNPDL, HNRNPF, HNRNPH1, HNRNPH3, HNRNPK, HNRNPL, HNRNPLL, HNRNPR, HNRNPU, HOOK1, HOOK2, HSD17B4, HSDL2, HSP90AB1, HSPA12A, HSPA1B, HSPA1L,
HSPA5, HSPA6, HSPA7, HSPA8, HSPA9, HTT, HUWE1, IFIT5, IFRD1, IGF2BP1, IGF2BP2, IGF2BP3, IK, ILF2, ILF3, ILK, ILKAP, IPCEF1, IPO4, IPO5, IPO7, IQGAP1, IQGAP2, IQGAP3, IRF9,
IST1, ITGA2, ITGA3, ITGA6, ITGB1, ITGB4, ITPK1, JAK1, KANK1, KARS1, KHDRBS1, KHSRP, KIF11, KIF1A, KIF20B, KIF2A, KIF4A, KIF5A, KIF5B, KIFC1, KLC1, KLC2, KLC4, KNTC1, KPNB1,
KRAS, LAD1, LAMP1, LAMP2, LAMTOR3, LANCL1, LAP3, LASP1, LBR, LDHA, LDHB, LEMD3, LGALS3, LGALS4, LGMN, LGR5, LIG3, LIMS1, LIN28B, LIN7A, LIN7C, LLGL2, LMO7, LRBA, LRCH4,
LRP10, LRPPRC, LRRC57, LRRC59, LRRFIP1, LSG1, LSM1, LSM14A, LSM14B, LSM2, LSM3, LSM6, LSM7, LTN1, LUC7L, LUC7L2, LYAR, LYN, LYZ, MAD2L1, MAGED2, MAP1S, MAP2K2, MAP2K3, MAP2K4,
MAP4, MAP7, MAPK1, MAPK13, MAPK14, MAPK3, MAPK7, MAPK8, MAPK8IP3, MAPKAPK2, MAPKAPK3, MAPRE1, MARCKS, MARCKSL1, MARK2, MARS1, MCM2, MCM3, MCM5, METTL17, MICU1, MINPP1, MLLT3, MOB1B, MOGS,
MON2, MOSPD2, MPDZ, MPG, MPHOSPH10, MPP2, MPP7, MROH1, MRPS23, MRPS9, MSH2, MSH3, MSH6, MSN, MTOR, MTREX, MVB12A, MVP, MX1, MYH11, MYH14, MYH9, MYL12A, MYL12B, MYL6,
MYL6B, MYO18A, MYO1B, MYO1C, MYO1D, MYO1E, MYO1F, MYO6, MYO7B, MYOF, NAA15, NAA38, NAAA, NACA, NADSYN1, NAF1, NAGLU, NAP1L1, NAP1L4, NAPA, NAPG, NCAPG, NCKAP1, NCKIPSD, NCSTN,
NEDD1, NEDD4, NEK6, NEK9, NELFB, NEU1, NF1, NF2, NFATC2IP, NIBAN2, NIPSNAP1, NIPSNAP2, NKIRAS2, NMT1, NOA1, NOB1, NOLC1, NONO, NOP9, NPLOC4, NPM1, NR3C1, NRAS, NRBP1, NSDHL,
NSF, NSMCE3, NSUN2, NTPCR, NUCLEOLIN, NUDC, NUDT21, NUDT4, NUMA1, NUP50, NXF1, OLA1, OSBP, OSBPL10, OSBPL11, OSBPL3, OSBPL8, OXSR1, PABPN1, PACSIN2, PAICS, PALS1, PALS2, PARP1, PARP2,
PATJ, PBXIP1, PCBP1, PCBP2, PCNA, PCTP, PCYOX1, PDCD10, PDCD4, PDCD6, PDCD6IP, PDF, PDIA3, PDS5A, PDS5B, PDXK, PDZD8, PECR, PEG10, PEG3, PES1, PFKFB2, PFKL, PFKM, PFKP,
PGAM1, PGAM5, PHACTR4, PHB1, PHB2, PHGDH, PHLDA2, PHLDA3, PHLDB1, PICK1, PIGS, PIK3C2B, PIK3R1, PIK3R4, PIN1, PIP, PIP4K2A, PIP4K2B, PIP4K2C, PITPNA, PITPNB, PITPNM1, PKM, PKN2, PLA2G12A,
PLA2G4A, PLA2G4B, PLAA, PLCB3, PLCD3, PLEC, PLEK2, PLEKHA1, PLEKHA2, PLEKHA5, PLEKHA7, PLEKHF2, PLEKHG3, PLEKHH1, PLIN3, PLK1, PLLP, PLS1, PLXNB2, PMF1, PNN, POLD1, POLR1C, POLR2E, POLR2H,
POLR3A, POLR3B, POLR3C, POLR3D, POLRMT, POP5, POTEE, PPIA, PPIB, PPL, PPM1A, PPM1B, PPP1CA, PPP1CB, PPP1R7, PPP1R9B, PPP2CA, PPP2R1A, PPP2R1B, PPP2R2A, PPP4R3A, PPP5C, PPT1, PRAF2, PRDM12,
PRDX1, PRKAA1, PRKAB1, PRKAG1, PRKAR2A, PRKCA, PRKCD, PRKDC, PRMT5, PRP4K, PRPF19, PRPF31, PRPS2, PRRC1, PRRC2A, PSAP, PSEN1, PSPC1, PTBP1, PTER, PTGES2, PTGFRN, PTK2, PTK2B, PTP4A1,
PTPN1, PTPN14, PTPN6, PTPN9, PUF60, PUS7, PXDC1, PYGB, QARS, RAB10, RAB11A, RAB11B, RAB13, RAB14, RAB15, RAB17, RAB18, RAB19, RAB1A, RAB1B, RAB20, RAB21, RAB23, RAB25, RAB2A,
RAB33B, RAB35, RAB3GAP1, RAB3GAP2, RAB43, RAB5A, RAB5B, RAB5C, RAB6A, RAB7A, RAB8A, RAB9A, RABAC1, RABEP1, RABL2A, RABL3, RABL6, RAC1, RAC2, RACGAP1, RACK1, RALA, RALB, RAN, RANBP1,
RANBP17, RANBP9, RANGAP1, RAP1A, RAP1GDS1, RAP2B, RAPGEF4, RARS1, RASL11A, RB1, RBFA, RBM12, RBM14, RBM15, RBM19, RBM27, RBM39, RBM42, RBMX, RBX1, RCC2, RDX, RECQL, REPS1, RFC1,
RFC2, RFC4, RHEB, RHOA, RHOC, RHOF, RHOG, RHOT1, RHOT2, RIC8A, RIF1, RIGI, RIMS1, RIN1, RINT1, RMND1, RNMT, RNPS1, ROCK1, RPA1, RPA3, RPL17, RPL19, RPL22, RPL23,
RPL23A, RPL24, RPL26, RPL26L1, RPL3, RPL31, RPL35, RPL36A, RPL38, RPL5, RPL8, RPN1, RPN2, RPP30, RPRD1B, RPS10, RPS11, RPS12, RPS13, RPS14, RPS15, RPS15A, RPS17, RPS18, RPS2,
RPS23, RPS24, RPS25, RPS26, RPS27, RPS28, RPS29, RPS3, RPS3A, RPS4X, RPS4Y2, RPS6, RPS6KA1, RPS6KA3, RPS6KA4, RPS6KA5, RPS7, RPS8, RPS9, RRAS, RRAS2, RRP12, RSF1, RSL1D1, RSU1,
RTCB, RTN3, RTRAF, RUFY1, S100A9, SACM1L, SAMHD1, SAP18, SAR1A, SAR1B, SARNP, SART1, SART3, SCAMP1, SCAMP2, SCAMP3, SCAMP4, SCARB2, SCCPDH, SCFD1, SCFD2, SCML1, SCOC, SCP2, SCYL1,
SDAD1, SDF4, SEC22B, SEC23A, SEC31A, SEC61A1, SEC61B, SEC61G, SEL1L, SELENBP1, SEPTIN10, SEPTIN11, SEPTIN14, SEPTIN2, SEPTIN7, SEPTIN8, SEPTIN9, SERBP1, SERPINB1, SERPINB6, SERPINH1, SET, SETD1A, SETD3, SF3A3,
SF3B1, SF3B3, SFPQ, SFT2D2, SFT2D3, SFXN1, SGK3, SGPL1, SGTA, SH2D3A, SH3BP1, SH3GL2, SH3GLB1, SH3GLB2, SHB, SHD, SIGMAR1, SIRT7, SKP1, SLC20A1, SLC25A1, SLC25A24, SLC25A3, SLC25A33, SLC25A5,
SLC30A9, SLIRP, SLK, SMAD2, SMAD4, SMARCC1, SMC1A, SMC2, SMC3, SMC4, SMG1, SMU1, SNAP23, SNAP29, SNAPIN, SND1, SNF8, SNPH, SNRNP200, SNRPA1, SNRPB, SNRPB2, SNRPD1, SNRPD2, SNRPD3,
SNTB2, SNX1, SNX12, SNX13, SNX14, SNX15, SNX17, SNX2, SNX27, SNX3, SNX4, SNX5, SNX6, SNX7, SNX8, SNX9, SORBS1, SPATS2L, SPC25, SPECC1L, SPTA1, SPTAN1, SPTB, SPTBN1, SQOR,
SREK1, SRP14, SRP54, SRP68, SRP72, SRP9, SRPK1, SRRM1, SRRM2, SRRT, SRSF11, SRSF2, SRSF3, SRSF5, SRSF6, SRSF7, SSB, SSBP1, SSRP1, ST13P4, STAG1, STAM, STAMBPL1, STARD10, STARD5,
STARD7, STAT1, STAT3, STAT5A, STAT5B, STAT6, STEAP3, STIP1, STK38, STK39, STOML2, STRAP, STRN3, STX12, STX16, STX17, STX18, STX3, STX4, STX5, STX7, STXBP2, STXBP3, STXBP5, SUB1,
SUPT16H, SUPT5H, SWAP70, SYK, SYNCRIP, SYNE2, SYNJ2BP, TAF15, TAF2, TAGLN2, TALDO1, TAOK1, TAOK3, TAP1, TAP2, TBC1D1, TBC1D10B, TBC1D15, TBC1D17, TBC1D4, TBC1D9B, TBL2, TEC, TELO2, TFAM,
TFPI, TFRC, TGFBRAP1, THRAP3, TIA1, TJP1, TJP2, TKFC, TLN1, TLN2, TM9SF1, TMED1, TMED10, TMEM109, TMEM214, TMEM33, TMOD1, TMOD2, TMOD3, TMPO, TNFAIP8, TNK1, TNPO1, TOM1, TOP1,
TP53BP2, TP53I3, TPD52, TPD52L2, TPM3, TPT1, TPX2, TRA2B, TRAPPC3, TRAPPC4, TRAPPC5, TRIM24, TRIM25, TRIM28, TRMT112, TRMT6, TRMT61A, TRRAP, TSC1, TSG101, TSLIG2, TSLIG3A, TSLIG3B, TSPAN8, TTC19,
TTC39B, TTI1, TUBB, TUBGCP2, TXLNA, TXLNG, U2AF1, U2AF2, UBA1, UBAP2L, UBC, UBD, UBE2N, UBE2O, UBQLN1, UBQLN2, UBXN1, UCHL3, UCK2, UHRF1, ULK3, UNC45A, UNC93B1, URGCP, USE1,
USH1C, USO1, USP10, USP39, USP7, USP8, USP9X, VAC14, VAMP3, VAMP7, VAMP8, VANGL1, VAPA, VAPB, VASP, VAV2, VIPAS39, VPS11, VPS16, VPS18, VPS25, VPS26A, VPS28, VPS29, VPS33A,
VPS33B, VPS35, VPS36, VPS37B, VPS39, VPS45, VPS4A, VPS4B, VPS51, VPS52, VRK1, VSNL1, VTA1, VTI1A, WASF2, WASH2P, WASHC2A, WASHC2C, WASHC3, WASHC4, WASHC5, WASL, WDFY1, WDFY3, WDR11,
WDR26, WDR6, WDR77, WLS, WNK1, WWC1, XPO1, XPO4, XPO5, XPO7, XPOT, XRCC1, XRCC5, XRCC6, XRN2, YBX1, YIF1A, YKT6, YTHDF2, YWHAB, YWHAE, YWHAG, YWHAH, YWHAQ, YWHAZ,
ZC2HC1A, ZC3H15, ZC3H18, ZC3H4, ZFPL1, ZFYVE1, ZNF787, ZRANB2, ZW10, ZWILCH, ZWINT
